Retinal Pigment Epithelium Development 
Homo sapiens, miEAA, TAM Function precursor

microRNAs (2):
hsa-mir-410 hsa-mir-182
